GO term: response to sodium phosphate
Species: Arabidopsis thaliana
Database: Gene Ontology annotations
Description: Any process that results in a change in state or activity of a cell or an organism (in terms of movement, secretion, enzyme production, gene expression, etc.) as a result of a sodium phosphate stimulus.
Identifier: GO:1904383
Parent terms: is a response to salt
Aspect: biological process
Evidence codes: IEP expression pattern

Genes annotated directly (1):
- AT1G78850 (D-mannose binding lectin protein with Apple-like carbohydrate-binding domain-containing protein): acts upstream of or within, IEP PMID:30156702
